# endopeptidase activity (GO:0004175)

Organism: Caenorhabditis elegans
Source: WormEnrichr library Coexpression Predicted GO Molecular Function 2018
Set type: genes predicted for the term from their co-expression with genes already linked to it

Genes (165):
ctsa-1.2, wars-1, bre-3, ivd-1, nduf-9, haao-1, klo-2, K12H4.7, cyp-33C9, fat-2, cars-1, pas-4, asp-2, alh-11, fard-1, apy-1, fshr-1, mppb-1, kdin-1, cpl-1, cpr-1, cgt-2, ech-7, abhd-3.2, pcp-4,
eelo-2, rhr-1, Y7A5A.1, elo-3, C26B9.5, hmt-1, alh-1, ctsa-2, fce-1, gsy-1, ugt-17, nmrk-1, F32H5.1, sec-23, rack-1, cpr-9, obr-1, tufm-2, gcst-1, glt-1, ears-1, T10F2.2, dhs-3, gba-4, F19C7.2,
cest-13, sqv-4, zipt-2.1, gmps-1, pcp-3, spp-5, mdh-1, oatr-1, ppw-1, pcp-1, tpi-1, asm-2, lipl-5, tsn-1, pgp-3, fars-1, asp-6, pcp-2, tnt-2, cest-2.2, umps-1, pmt-1, C31H5.6, AC3.5, acl-7,
hmit-1.3, cept-1, acox-1.5, elo-5, asp-4, erfa-1, eif-2alpha, F56F10.1, csq-1, haf-6, ugt-44, T02G5.7, gly-5, aat-6, erfa-3, app-1, aco-2, cest-1.2, got-2.2, rme-1, best-7, F25B5.3, gcp-2.1, spl-1, abt-4,
ltah-1.2, men-1, F09C8.1, pmt-2, exc-15, abhd-3.1, haf-4, asah-1, asp-5, T04A8.7, ola-1, tba-4, pas-7, abce-1, eif-3.D, coq-8, asp-1, cpr-4, atad-3, ges-1, ipgm-1, fat-6, eif-3.H, Y32F6A.5, acox-1.4,
asp-3, fat-4, tars-1, cyp-35A2, cpr-6, nuo-5, kat-1, uba-5, aat-4, acaa-2, hsp-1, pph-5, cdc-48.2, ctsa-1.1, haf-9, amt-4, gldc-1, K02F3.2, hsp-6, cra-1, elo-6, ads-1, ech-5, ipla-1, gta-1,
skih-2, dnpp-1, elo-1, iars-2, eif-3.C, Y32F6A.4, bcat-1, rps-3, gba-1, vha-6, ctsa-3.1, aqp-8, cpr-5, F35C8.5, elo-2
